Disease: neuronal ceroid lipofuscinosis 4
Species: Homo sapiens
Database: Alliance of Genome Resources disease annotations
Description: A neuronal ceroid lipofuscinosis that is characterized by autosomal dominant inheritance, onset of symptoms (psychiatric manifestations, seizures, cerebellar ataxia, and cognitive decline) in adulthood and has material basis in heterozygous mutation in the DNAJC5 gene on chromosome 20q13.
Identifier: DOID:0110720
Synonyms: autosomal dominant neuronal ceroid lipofuscinosis 4B; autosomal dominant neuronal ceroid lipofuscinosis 4B (Kufs type); CEROID LIPOFUSCINOSIS, NEURONAL, 4 (KUFS TYPE); CLN4B; CLN4B disease; DNAJC5-RELATED DISORDER
Parent terms: is a autosomal dominant disease; is a neuronal ceroid lipofuscinosis
Evidence codes: IAGP association of genotype and phenotype; IEA electronic annotation

Associated genes (3):
- DNAJC5 (DnaJ heat shock protein family (Hsp40) member C5): implicated, IAGP | implicated via orthology, IEA based on Csp (Dme)
- DNAJC5B (DnaJ heat shock protein family (Hsp40) member C5 beta): implicated via orthology, IEA based on Csp (Dme)
- DNAJC5G (DnaJ heat shock protein family (Hsp40) member C5 gamma): implicated via orthology, IEA based on Csp (Dme)
